GO term: regulation of exocytosis
Species: Homo sapiens
Database: Gene Ontology annotations
Description: Any process that modulates the frequency, rate or extent of exocytosis.
Identifier: GO:0017157
Parent terms: is a regulation of vesicle-mediated transport; is a regulation of secretion by cell
Regulates: regulates exocytosis
Child terms with annotated genes: negative regulation of exocytosis (32); positive regulation of exocytosis (81); regulation of exocytic insertion of neurotransmitter receptor to postsynaptic membrane (1); regulation of regulated secretory pathway (116); regulation of constitutive secretory pathway (2); regulation of exosomal secretion (17)
Aspect: biological process
Evidence codes: IBA biological aspect of ancestor; IDA direct assay; IEA electronic annotation; IMP mutant phenotype; ISS sequence or structural similarity; TAS traceable author statement

Genes annotated directly (12):
- RAB26 (RAB26, member RAS oncogene family): involved in, ISS; IBA
- STXBP5 (syntaxin binding protein 5): involved in, TAS PMID:15217342
- SEPTIN5 (septin 5): involved in, IMP PMID:10321247; IBA
- RALA (RAS like proto-oncogene A): involved in, IDA PMID:20005108; IBA; IEA
- LGI3 (leucine rich repeat LGI family member 3): involved in, IBA; IEA
- SYT1 (synaptotagmin 1): involved in, TAS PMID:11438518
- CPLX2 (complexin 2): involved in, TAS PMID:15217342; IEA
- CPLX1 (complexin 1): involved in, TAS PMID:15217342; IEA
- HAP1 (huntingtin associated protein 1): involved in, ISS; IEA
- RAB21 (RAB21, member RAS oncogene family): involved in, IDA PMID:22705394
- TPCN2 (two pore segment channel 2): involved in, ISS; IEA
- STX4 (syntaxin 4): involved in, IMP PMID:20434989

Genes annotated directly: involved in, IEA (4):
- CARTPT (CART prepropeptide)
- RAB27B (RAB27B, member RAS oncogene family)
- RAB3D (RAB3D, member RAS oncogene family)
- STX1A (syntaxin 1A)

Genes annotated directly: involved in, IBA (4):
RAB33B, RAB37, SEPTIN1, SEPTIN4

Genes annotated directly: involved in, ISS (4):
CPLANE2 NSF RIMS2 VAMP2

Further genes annotated to more specific terms (151):
BAIAP3, STXBP3, KLRC2, SYT9, FBXL20, P2RX1, ANXA1, SYTL4, CADPS2, ITGAM, RUFY4, VPS4B, PPP3CA, PPFIA2, RPH3A, STAM, CHMP2A, WDR41, SNAPIN, DTNBP1, FGB, FERRY3, ATP9A, FGG, RIMS1,
GAB2, ZP3, ADORA3, CLASP2, SYT2, SYN1, SYT15B, LGALS9, ATP13A2, UNC13D, SPI1, KCNB1, SYK, PRKCA, GATA1, EXPH5, CACNA1B, CASK, CEACAM1, SYT10, FES, SYT8, SCAMP5, SNF8, AP1G1,
RAP1BL, RIMS3, FGA, SYT17, NCKAP1L, FCGR2B, CD300A, CD160, SYT11, SV2C, HGS, FMR1, RAB27A, SYT15, VPS18, GPX5, SYT7, SYT5, CALM3, CBARP, CLASP1, DOC2B, GATA2, IL1RAPL1, FGR,
STXBP2, LYN, RAB3A, REST, PRKCG, SMPD3, RAP1A, ANXA2, PDCD6IP, SV2B, PLA2G3, RAB3GAP1, DOC2A, NLGN1, P2RY1, PRKN, GPR151, RPH3AL, HYAL3, RAB5A, HLA-F, CADPS, SMCR8, CSPG5, PREPL,
ADRA2A, STXBP6, TSG101, WNT7A, SYT3, SLC4A8, RAC2, ADGRE2, MC5R, IFNG, CACNB4, PDPK1, MICAL1, CDK5, SYT13, TRPV6, TAC1, PRKCB, RAB15, NPY, RAB9A, STXBP1, SYT12, VPS4A, SPHK2,
C9orf72, SYT6, CD177, RAB7A, CCR2, DVL1, CD84, RAP1B, LAMP1, VAMP8, SDC4, SNX4, SNCA, VAMP7, SYT4, F2RL1, FBXO45, S100A10, SDCBP, RAB2B, RIMS4, POMC, LRRK2, ITGB2, SDC1,
GNAI2
